Transcription factor: TBX21 (T-box transcription factor 21) (part 3 of 4)
Species: Homo sapiens
Database: TFLink, small- and large-scale evidence

Targets, continued:
MVB12A, MVB12B, MVK, MVP, MX1, MX2, MXD1, MXD3, MXD4, MXI1, MXRA7, MYADM, MYB, MYBBP1A, MYBL1, MYBPC2, MYC, MYCBP, MYCBP2, MYCL, MYD88, MYDGF, MYEOV, MYG1, MYH10,
MYH9, MYL11, MYL12A, MYL12B, MYL5, MYL6, MYL6B, MYLIP, MYLK, MYLK3, MYNN, MYO15A, MYO15B, MYO18A, MYO18B, MYO19, MYO1A, MYO1C, MYO1D, MYO1F, MYO1G, MYO3B, MYO5A, MYO5B, MYO6,
MYO7B, MYO9A, MYO9B, MYOCOS, MYOF, MYOM2, MYORG, MYPOP, MYRF, MYSM1, MYT1, MZB1, MZF1, MZT1, MZT2A, MZT2B, N4BP1, N4BP2, N4BP2L1, N4BP2L2, N4BP3, NAA10, NAA15, NAA16, NAA20,
NAA25, NAA30, NAA35, NAA38, NAA40, NAA50, NAA60, NAAA, NAB1, NAB2, NABP1, NABP2, NACA, NACC1, NACC2, NADK, NADK2, NADSYN1, NAE1, NAF1, NAGA, NAGK, NAGLU, NAIF1, NAMPT,
NANOS3, NANP, NANS, NAP1L1, NAP1L4, NAPA, NAPB, NAPEPLD, NAPG, NAPSA, NARF, NARS1, NARS2, NASP, NAT1, NAT10, NAT16, NAT9, NATD1, NAV2, NAV3, NAXD, NAXE, NBAS, NBDY,
NBEA, NBEAL1, NBEAL2, NBL1, NBN, NBPF11, NBPF12, NBPF14, NBPF19, NBPF26, NBPF9, NBR1, NCALD, NCAM1, NCAM2, NCAPD2, NCAPD3, NCAPG, NCAPG2, NCAPH, NCAPH2, NCBP1, NCBP2, NCBP2AS2, NCBP2L,
NCBP3, NCDN, NCEH1, NCF2, NCF4, NCK1, NCKAP1, NCKAP1L, NCKAP5L, NCKIPSD, NCLN, NCOA1, NCOA2, NCOA3, NCOA4, NCOA5, NCOA6, NCOA7, NCOR1, NCOR2, NCR2, NCR3, NCR3LG1, NCSTN, NDC1,
NDC80, NDE1, NDEL1, NDFIP1, NDFIP2, NDRG1, NDRG3, NDST2, NDUFA10, NDUFA11, NDUFA12, NDUFA13, NDUFA2, NDUFA3, NDUFA5, NDUFA6, NDUFA7, NDUFA9, NDUFAB1, NDUFAF1, NDUFAF3, NDUFAF4, NDUFAF5, NDUFAF6, NDUFAF7,
NDUFB1, NDUFB10, NDUFB11, NDUFB2, NDUFB3, NDUFB4, NDUFB5, NDUFB6, NDUFB7, NDUFB8, NDUFB9, NDUFC1, NDUFC2, NDUFC2-KCTD14, NDUFS1, NDUFS2, NDUFS3, NDUFS4, NDUFS5, NDUFS6, NDUFS7, NDUFS8, NDUFV1, NDUFV2, NDUFV3,
NECAB3, NECAP2, NECTIN1, NECTIN2, NECTIN3, NEDD1, NEDD4, NEDD4L, NEDD8, NEDD8-MDP1, NEDD9, NEGR1, NEIL1, NEIL3, NEK1, NEK10, NEK2, NEK3, NEK4, NEK5, NEK6, NEK7, NEK8, NEK9, NELFA,
NELFB, NELFCD, NELFE, NEMF, NEMP1, NEMP2, NENF, NES, NET1, NEU1, NEU3, NEU4, NEURL1B, NEURL2, NEURL3, NEURL4, NEUROG2, NF1, NF2, NFAT5, NFATC1, NFATC2, NFATC2IP, NFATC3, NFATC4,
NFE2, NFE2L1, NFE2L2, NFE2L3, NFIA, NFIB, NFIC, NFIL3, NFIX, NFKB1, NFKB2, NFKBIA, NFKBIB, NFKBID, NFKBIE, NFKBIL1, NFKBIZ, NFS1, NFU1, NFX1, NFXL1, NFYA, NFYB, NFYC, NGDN,
NGFR, NGLY1, NGRN, NHERF1, NHLRC1, NHLRC2, NHLRC3, NHP2, NHSL1, NHSL2, NIBAN1, NIBAN2, NIBAN3, NICN1, NID1, NIF3L1, NIFK, NIN, NINJ1, NINJ2, NIP7, NIPA1, NIPAL1, NIPAL3, NIPBL,
NIPSNAP1, NIPSNAP2, NIPSNAP3A, NIPSNAP3B, NISCH, NIT1, NIT2, NKAIN4, NKAP, NKAPD1, NKD1, NKD2, NKG7, NKIRAS1, NKIRAS2, NKRF, NKTR, NKX2-6, NLE1, NLGN1, NLGN2, NLK, NLN, NLRC3, NLRC5,
NLRP1, NLRP2, NLRP3, NLRX1, NMBR, NMD3, NME1, NME2, NME3, NME6, NME7, NME9, NMI, NMNAT1, NMNAT3, NMRAL1, NMRK1, NMT1, NMT2, NMUR1, NNT, NOA1, NOAZFP, NOB1, NOC2L,
NOC3L, NOC4L, NOCT, NOD1, NOD2, NOL10, NOL11, NOL12, NOL3, NOL4L, NOL6, NOL7, NOL8, NOL9, NOLC1, NOM1, NOMO1, NONO, NOP10, NOP14, NOP16, NOP2, NOP53, NOP56, NOP58,
NOP9, NOS3, NOSIP, NOTCH1, NOTCH2, NOTCH2NLA, NOTCH4, NOTUM, NOXA1, NPAS1, NPAT, NPBWR2, NPC1, NPC2, NPDC1, NPEPL1, NPEPPS, NPFF, NPHP1, NPHP3, NPHP4, NPIPB2, NPL, NPLOC4, NPM1,
NPM3, NPR1, NPRL2, NPRL3, NPTN, NPTXR, NPW, NQO1, NQO2, NR1D1, NR1D2, NR1H2, NR1H3, NR2C1, NR2C2, NR2C2AP, NR2F1, NR2F2, NR2F6, NR3C1, NR3C2, NR4A1, NR4A2, NR4A3, NR6A1,
NRAS, NRBF2, NRBP1, NRBP2, NRDC, NRDE2, NREP, NRF1, NRG4, NRIP1, NRL, NRM, NRN1, NRP2, NRROS, NRSN2, NRXN1, NRXN2, NRXN3, NSA2, NSD1, NSD2, NSD3, NSFL1C, NSL1,
NSMAF, NSMCE1, NSMCE2, NSMCE3, NSMCE4A, NSRP1, NSUN2, NSUN3, NSUN4, NSUN5, NSUN6, NSUN7, NT5C, NT5C2, NT5C3A, NT5DC1, NT5E, NT5M, NTAN1, NTAQ1, NTHL1, NTMT1, NTN1, NTNG2, NTRK1,
NUAK2, NUB1, NUBP1, NUBP2, NUBPL, NUCB1, NUCB2, NUCKS1, NUCLEOLIN, NUDCD1, NUDCD2, NUDCD3, NUDT1, NUDT11, NUDT13, NUDT14, NUDT15, NUDT16, NUDT17, NUDT18, NUDT19, NUDT2, NUDT21, NUDT22, NUDT3,
NUDT5, NUDT6, NUDT7, NUDT8, NUDT9, NUF2, NUFIP1, NUFIP2, NUGGC, NUMA1, NUMB, NUMBL, NUP107, NUP133, NUP153, NUP155, NUP160, NUP188, NUP205, NUP210, NUP214, NUP37, NUP42, NUP43, NUP50,
NUP54, NUP58, NUP62, NUP85, NUP88, NUP93, NUP98, NUS1, NUSAP1, NUTF2, NUTM1, NVL, NWD1, NXF1, NXN, NXPE3, NXPH3, NXPH4, NXT1, NXT2, NYAP1, OAF, OARD1, OAS1, OAS2,
OAS3, OASL, OAT, OAZ1, OAZ3, OBSCN-AS1, OCC1, OCEL1, OCIAD1, OCIAD2, OCRL, OCSTAMP, ODAD1, ODAD3, ODAD4, ODAPH, ODC1, ODF2, ODF2L, ODR4, OFD1, OGA, OGDH, OGDHL, OGFOD1,
OGFOD2, OGFOD3, OGFRL1, OGG1, OGT, OIP5, OLA1, OLFM2, OLFML2B, OLFML3, OMA1, ONECUT2, OPA1, OPA3, OPN3, OPRL1, OPTN, OR10A4, OR13C3, OR13G1, OR2AG2, OR2V2, OR4D10, OR4S2, OR51D1,
OR51E2, OR5A1, ORAI1, ORAI2, ORC1, ORC3, ORC4, ORC5, ORMDL1, ORMDL2, ORMDL3, OS9, OSBP, OSBP2, OSBPL10, OSBPL11, OSBPL1A, OSBPL3, OSBPL5, OSBPL6, OSBPL7, OSBPL8, OSBPL9, OSCP1, OSER1,
OSGEP, OSGEPL1, OSGIN1, OSGIN2, OSM, OSR2, OST4, OSTC, OSTF1, OSTM1, OTOP2, OTUB1, OTUB2, OTUD1, OTUD3, OTUD4, OTUD5, OTUD6B, OTUD7A, OTUD7B, OTULIN, OTX1, OTX2, OVCA2, OXA1L,
OXCT1, OXLD1, OXNAD1, OXR1, OXSM, OXSR1, OXTR, P2RX1, P2RX4, P2RX5, P2RY10, P2RY11, P2RY12, P2RY14, P2RY8, P3H3, P3H4, P4HA1, P4HA3, P4HB, P4HTM, PA2G4, PAAF1, PAAT, PABIR1,
PABIR3, PABPC1, PABPC1L, PABPC4, PABPN1, PACC1, PACRG, PACRGL, PACS1, PACS2, PACSIN1, PACSIN2, PADI2, PAF1, PAFAH1B1, PAFAH1B2, PAFAH1B3, PAFAH2, PAG1, PAH, PAICS, PAIP1, PAIP2, PAIP2B, PAK1,
PAK1IP1, PAK2, PAK4, PAK6, PALB2, PALD1, PALLD, PALM, PALM2AKAP2, PALMD, PALS2, PAM, PAM16, PAN2, PAN3, PANK1, PANK2, PANK3, PANK4, PANX1, PAOX, PAPLN, PAPOLG, PAPSS1, PAQR3,
PAQR4, PAQR7, PAQR8, PARD6A, PARD6B, PARG, PARK7, PARL, PARN, PARP1, PARP10, PARP11, PARP12, PARP14, PARP15, PARP16, PARP2, PARP3, PARP4, PARP6, PARP8, PARP9, PARPBP, PARVB, PARVG,
PASK, PATJ, PATL1, PATL2, PATZ1, PAX2, PAX5, PAX8, PAXBP1, PAXIP1, PAXX, PBDC1, PBK, PBLD, PBRM1, PBX2, PBX3, PBX4, PBXIP1, PC, PCBD1, PCBD2, PCBP1, PCBP2, PCBP3,
PCBP4, PCCA, PCCB, PCDH1, PCDH12, PCDH9, PCDHB9, PCDHGA10, PCDHGB3, PCED1A, PCED1B, PCF11, PCGF2, PCGF3, PCGF5, PCGF6, PCID2, PCIF1, PCK2, PCLAF, PCM1, PCMT1, PCMTD1, PCMTD2, PCNA,
PCNP, PCNT, PCNX1, PCNX2, PCNX3, PCNX4, PCOLCE, PCSK4, PCSK5, PCSK6, PCSK7, PCYOX1, PCYOX1L, PCYT1A, PCYT2, PDAP1, PDCD1, PDCD10, PDCD11, PDCD1LG2, PDCD2, PDCD2L, PDCD4, PDCD5, PDCD6,
PDCD6IP, PDCD7, PDCL, PDCL3, PDE12, PDE1B, PDE2A, PDE3B, PDE4A, PDE4B, PDE4C, PDE4D, PDE4DIP, PDE5A, PDE6D, PDE6G, PDE7A, PDE7B, PDE8A, PDF, PDGFA, PDGFRB, PDHA1, PDHB, PDIA3,
PDIA4, PDIA5, PDIA6, PDIK1L, PDK1, PDK2, PDK3, PDLIM1, PDLIM2, PDLIM4, PDLIM5, PDLIM7, PDP1, PDP2, PDPK1, PDPR, PDS5A, PDS5B, PDSS1, PDSS2, PDXDC1, PDXK, PDXP, PDZD11, PDZD2,
PDZD7, PDZD9, PDZK1, PEA15, PEAK1, PEAK3, PEBP4, PECAM1, PECR, PEDS1, PEDS1-UBE2V1, PEF1, PELI1, PELI2, PELI3, PELO, PELP1, PEMT, PEPD, PER1, PER2, PER3, PERP, PES1, PET100,
PET117, PEX1, PEX10, PEX11A, PEX11B, PEX12, PEX13, PEX14, PEX16, PEX19, PEX2, PEX26, PEX3, PEX39, PEX5, PEX6, PEX7, PFAS, PFDN2, PFDN4, PFDN5, PFDN6, PFKFB1, PFKFB2, PFKFB3,
PFKFB4, PFKL, PFKM, PFKP, PFN1, PFN4, PGAM1, PGAM2, PGAM5, PGAP1, PGAP2, PGAP4, PGBD1, PGBD2, PGBD3, PGBD4, PGBD5, PGCKA1, PGD, PGGHG, PGGT1B, PGK1, PGM1, PGM2, PGM2L1,
PGM3, PGP, PGPEP1, PGRMC1, PGRMC2, PGS1, PHACTR2, PHACTR4, PHAX, PHB1, PHB2, PHC1, PHC2, PHC3, PHETA1, PHEX, PHF1, PHF10, PHF11, PHF12, PHF13, PHF19, PHF20L1, PHF21A, PHF21B,
PHF23, PHF24, PHF3, PHF5A, PHF6, PHF7, PHF8, PHGDH, PHIP, PHKA2, PHKB, PHLDA1, PHLDA2, PHLDA3, PHLDB2, PHLPP1, PHLPP2, PHOSPHO1, PHOSPHO2, PHPT1, PHRF1, PHTF1, PHTF2, PHYH, PHYKPL,
PI16, PI4K2A, PI4K2B, PI4KA, PI4KB, PIAS1, PIAS2, PIAS3, PIAS4, PIBF1, PICALM, PIDD1, PIERCE1, PIERCE2, PIEZO1, PIF1, PIGB, PIGBOS1, PIGC, PIGF, PIGG, PIGK, PIGL, PIGM, PIGN,
PIGO, PIGP, PIGQ, PIGR, PIGS, PIGT, PIGU, PIGV, PIGW, PIGX, PIGY, PIGZ, PIH1D1, PIH1D2, PIK3AP1, PIK3C2A, PIK3C2B, PIK3C3, PIK3CA, PIK3CB, PIK3CD, PIK3CG, PIK3IP1, PIK3R1, PIK3R2,
PIK3R3, PIK3R4, PIK3R5, PIK3R6, PIKFYVE, PILRA, PILRB, PIM1, PIM2, PIM3, PIN1, PINX1, PIP4K2A, PIP4K2B, PIP4K2C, PIP4P1, PIP4P2, PIP5K1A, PIP5K1C, PIP5KL1, PIPOX, PIR, PISD, PITHD1, PITPNA,
PITPNB, PITPNC1, PITPNM1, PITPNM2, PITRM1, PIWIL2, PIWIL4, PJA1, PJA2, PJVK, PKD1, PKD2, PKD2L2, PKIA, PKIB, PKIG, PKM, PKMYT1, PKN1, PKN2, PKNOX1, PKP2, PKP4, PLA1A, PLA2G12A,
PLA2G15, PLAA, PLAAT2, PLAAT3, PLAAT4, PLAC1, PLAC8, PLAG1, PLAGL1, PLAGL2, PLAT, PLAU, PLAUR, PLB1, PLBD2, PLCB1, PLCD1, PLCD3, PLCG1, PLCG2, PLCH1, PLCL1, PLCL2, PLCXD1, PLCXD2,
PLD1, PLD2, PLD3, PLD6, PLEC, PLEK, PLEKHA1, PLEKHA2, PLEKHA3, PLEKHA4, PLEKHA6, PLEKHA8, PLEKHB2, PLEKHF1, PLEKHF2, PLEKHG1, PLEKHG2, PLEKHG3, PLEKHG4, PLEKHG5, PLEKHG7, PLEKHH1, PLEKHH3, PLEKHJ1, PLEKHM1,
PLEKHM2, PLEKHM3, PLEKHO1, PLEKHO2, PLGRKT, PLIN2, PLIN3, PLK1, PLK2, PLK3, PLK4, PLLP, PLOD1, PLOD3, PLP2, PLPBP, PLPP1, PLPP5, PLPP6, PLRG1, PLS1, PLS3, PLSCR1, PLSCR2, PLXDC1,
PLXNA2, PLXNA3, PLXNC1, PM20D2, PMAIP1, PMCH, PMEL, PMEPA1, PMF1, PMFBP1, PML, PMM2, PMPCA, PMPCB, PMS1, PMVK, PNISR, PNKD, PNKP, PNMA1, PNMA8C, PNN, PNO1, PNOC, PNP,
PNPLA1, PNPLA4, PNPLA6, PNPLA8, PNPO, PNPT1, PNRC1, PNRC2, POC1A, POC1B, POC1B-GALNT4, POC5, POF1B, POFUT1, POFUT2, POFUT3, POFUT4, POGK, POGLUT1, POGLUT2, POGLUT3, POGZ, POLA1, POLA2, POLB,
POLD1, POLD2, POLD3, POLD4, POLDIP2, POLDIP3, POLE, POLE2, POLE3, POLE4, POLG, POLG2, POLH, POLI, POLK, POLM, POLN, POLQ, POLR1A, POLR1B, POLR1C, POLR1D, POLR1E, POLR1F, POLR1G,
POLR1H, POLR2A, POLR2B, POLR2C, POLR2D, POLR2E, POLR2G, POLR2I, POLR2J, POLR2J3, POLR2K, POLR2L, POLR2M, POLR3A, POLR3B, POLR3C, POLR3D, POLR3E, POLR3G, POLR3GL, POLRMT, POM121, POM121C, POM121L2, POMK,
POMP, POMT1, POMT2, PON2, POP1, POP4, POP5, POP7, POPDC2, POPDC3, POR, PORCN, POT1, POU2AF1, POU2F1, POU2F2, POU4F1, POU6F1, POU6F2, PPA1, PPA2, PPAN, PPARA, PPARD, PPARGC1B,
PPAT, PPCDC, PPCS, PPDPF, PPEF1, PPFIA1, PPFIA3, PPFIA4, PPFIBP1, PPFIBP2, PPHLN1, PPIA, PPIB, PPID, PPIE, PPIF, PPIG, PPIH, PPIL1, PPIL2, PPIL3, PPIL4, PPIL6, PPIP5K2, PPM1A,
PPM1B, PPM1D, PPM1F, PPM1G, PPM1J, PPM1K, PPM1L, PPM1M, PPM1N, PPME1, PPOX, PPP1CA, PPP1CB, PPP1CC, PPP1R10, PPP1R11, PPP1R12A, PPP1R12B, PPP1R12C, PPP1R13L, PPP1R14B, PPP1R15A, PPP1R15B, PPP1R16B, PPP1R18,
PPP1R2, PPP1R21, PPP1R35, PPP1R36, PPP1R37, PPP1R3B, PPP1R3C, PPP1R3D, PPP1R3E, PPP1R3F, PPP1R7, PPP1R8, PPP1R9B, PPP2CA, PPP2CB, PPP2R1A, PPP2R2A, PPP2R2B, PPP2R3B, PPP2R3C, PPP2R5A, PPP2R5B, PPP2R5C, PPP2R5D, PPP2R5E,
PPP3CA, PPP3CB, PPP3CC, PPP3R1, PPP4C, PPP4R1, PPP4R2, PPP4R3A, PPP4R3B, PPP5C, PPP5D1P, PPP6C, PPP6R1, PPP6R2, PPP6R3, PPRC1, PPT1, PPT2, PPTC7, PPWD1, PRADC1, PRAF2, PRAG1, PRAME, PRC1,
PRCC, PRCP, PRDM1, PRDM10, PRDM11, PRDM2, PRDM4, PRDM5, PRDM8, PRDX1, PRDX2, PRDX3, PRDX4, PRDX5, PRDX6, PRELID1, PRELID3A, PRELID3B, PREP, PREPL, PREX1, PRF1, PRH1, PRICKLE3, PRICKLE4,
PRIM1, PRIM2, PRIMPOL, PRKAA1, PRKAB1, PRKAB2, PRKACA, PRKACB, PRKAG1, PRKAG2, PRKAR1A, PRKAR2A, PRKAR2B, PRKCA, PRKCB, PRKCD, PRKCE, PRKCG, PRKCH, PRKCI, PRKCQ, PRKCSH, PRKD2, PRKD3, PRKDC,
PRKN, PRKRA, PRKRIP1, PRKX, PRLR, PRMT1, PRMT2, PRMT2IP, PRMT3, PRMT5, PRMT6, PRMT7, PRMT9, PRND, PRNP, PRNT, PROKR1, PRORP, PROS1, PROSER1, PROSER3, PROX1, PRP4K, PRPF18, PRPF19,
PRPF3, PRPF31, PRPF38A, PRPF38B, PRPF4, PRPF40A, PRPF40B, PRPF6, PRPF8, PRPH, PRPSAP1, PRPSAP2, PRR11, PRR12, PRR13, PRR14, PRR14L, PRR3, PRR34, PRR4, PRR5, PRR5-ARHGAP8, PRR5L, PRR7, PRRC1,
PRRC2A, PRRC2B, PRRC2C, PRRG2, PRRG4, PRRT1, PRRT2, PRRT3, PRRX1, PRSS12, PRSS16, PRSS2, PRSS23, PRSS27, PRSS48, PRUNE1, PRXL2B, PSAP, PSAPL1, PSCA, PSD, PSD4, PSEN1, PSIP1, PSKH1,
PSMA1, PSMA2, PSMA3, PSMA4, PSMA5, PSMA6, PSMA7, PSMA8, PSMB1, PSMB10, PSMB3, PSMB4, PSMB5, PSMB6, PSMB7, PSMB8, PSMB9, PSMC1, PSMC2, PSMC3, PSMC3IP, PSMC4, PSMC5, PSMC6, PSMD1,
PSMD10, PSMD11, PSMD12, PSMD13, PSMD14, PSMD2, PSMD3, PSMD4, PSMD5, PSMD6, PSMD7, PSMD8, PSMD9, PSME1, PSME3, PSME3IP1, PSME4, PSMF1, PSMG1, PSMG2, PSMG3, PSMG4, PSORS1C1, PSPC1, PSPH,
PSRC1, PSTK, PSTPIP1, PSTPIP2, PTAFR, PTAR1, PTBP1, PTBP2, PTBP3, PTCD1, PTCD2, PTCD3, PTCH1, PTDSS1, PTDSS2, PTEN, PTER, PTGDR, PTGDR2, PTGER2, PTGER3, PTGER4, PTGES2, PTGES3, PTGES3L,
PTGIR, PTGR1, PTGR3, PTGS1, PTH2, PTK2, PTK2B, PTK6, PTMA, PTOV1, PTP4A1, PTP4A2, PTPA, PTPN11, PTPN12, PTPN13, PTPN18, PTPN2, PTPN21, PTPN22, PTPN23, PTPN4, PTPN6, PTPN7, PTPN9,
PTPRA, PTPRC, PTPRCAP, PTPRE, PTPRF, PTPRG, PTPRJ, PTPRK, PTPRM, PTPRO, PTPRU, PTRH2, PTRHD1, PTS, PTTG1, PTTG1IP, PUDP, PUF60, PUM1, PUM2, PUM3, PURA, PURB, PUS1, PUS10,
PUS3, PUS7, PUS7L, PUSL1, PWP1, PWWP2A, PXK, PXMP2, PXMP4, PXN, PXT1, PXYLP1, PYCARD, PYCR1, PYCR2, PYCR3, PYGB, PYGM, PYGO2, PYHIN1, PYM1, PYROXD1, PYROXD2, PYURF, QARS1,
QDPR, QKI, QNG1, QPCT, QPCTL, QRICH1, QRSL1, QSER1, QSOX1, QSOX2, QTGAL, QTMAN, QTRT2, R3HCC1, R3HCC1L, R3HDM1, R3HDM2, R3HDM4, RAB10, RAB11A, RAB11B, RAB11FIP1, RAB11FIP2, RAB11FIP4, RAB11FIP5,
RAB12, RAB13, RAB14, RAB18, RAB19, RAB1A, RAB1B, RAB20, RAB21, RAB23, RAB24, RAB26, RAB27A, RAB27B, RAB28, RAB29, RAB2A, RAB2B, RAB30, RAB33A, RAB33B, RAB34, RAB35, RAB37, RAB38,
RAB39A, RAB39B, RAB3A, RAB3D, RAB3GAP1, RAB3GAP2, RAB3IL1, RAB3IP, RAB40B, RAB40C, RAB4A, RAB4B, RAB5A, RAB5B, RAB5C, RAB5IF, RAB6A, RAB7A, RAB8A, RAB8B, RAB9A, RABAC1, RABEP1, RABEP2, RABEPK,
RABGAP1L, RABGEF1, RABGGTA, RABGGTB, RABL2B, RABL3, RABL6, RAC1, RAC2, RAC3, RACGAP1, RACK1, RAD1, RAD17, RAD18, RAD21, RAD23A, RAD23B, RAD50, RAD51, RAD51AP1, RAD51AP2, RAD51B, RAD51C, RAD51D,
RAD52, RAD54B, RAD54L, RAD9A, RAD9B, RADIL, RADX, RAF1, RAG1, RAI1, RALA, RALGAPA1, RALGAPA2, RALGAPB, RALGDS, RALGPS1, RALGPS2, RALY, RAMAC, RAMP1, RAMP2, RAN, RANBP1, RANBP10, RANBP2,
RANBP3, RANBP6, RANBP9, RANGAP1, RANGRF, RAP1A, RAP1B, RAP1GAP, RAP1GAP2, RAP1GDS1, RAP2A, RAP2B, RAP2C, RAPGEF1, RAPGEF3, RAPGEF5, RAPGEF6, RAPGEFL1, RAPH1, RARA, RARS1, RARS2, RASA1, RASA2, RASAL1,
RASAL3, RASD1, RASGEF1B, RASGRF2, RASGRP1, RASGRP2, RASGRP3, RASGRP4, RASIP1, RASL10B, RASL11A, RASSF1, RASSF2, RASSF3, RASSF4, RASSF5, RASSF6, RASSF7, RAVER1, RB1, RB1CC1, RBBP4, RBBP5, RBBP6, RBBP7,
RBBP8, RBBP9, RBCK1, RBFA, RBIS, RBKS, RBL1, RBL2, RBM10, RBM12, RBM14, RBM15, RBM15B, RBM17, RBM18, RBM19, RBM22, RBM23, RBM25, RBM26, RBM27, RBM28, RBM33, RBM34, RBM38,
RBM39, RBM4, RBM41, RBM42, RBM43, RBM45, RBM47, RBM48, RBM4B, RBM5, RBM6, RBM7, RBM8A, RBMS1, RBMX, RBMXL1, RBP5, RBPJ, RBPJL, RBSN, RBX1, RC3H2, RCAN1, RCAN2, RCAN3,
RCBTB2, RCC1, RCC1L, RCC2, RCCD1, RCE1, RCHY1, RCL1, RCN1, RCN2, RCOR1, RCOR2, RCOR3, RCSD1, RDH10, RDH11, RDH13, RDH14, RDM1, RDX, REC8, RECQL, RECQL4, RECQL5, REEP3,
REEP4, REEP5, REEP6, REL, RELA, RELB, RELCH, RELL2, RELT, REM1, REM2, REPIN1, REPS1, REPS2, RER1, RERE, RESF1, RETREG1, RETREG2, RETREG3, RETSAT, REV1, REV3L, REX1BD, REXO1,
REXO2, REXO4, RFC1, RFC2, RFC3, RFC4, RFESD, RFFL, RFK, RFLNA, RFNG, RFPL2, RFT1, RFTN1, RFWD3, RFX1, RFX2, RFX3, RFX5, RFX7, RFX8, RFXANK, RFXAP, RGCC, RGL1,
RGL2, RGL4, RGMB, RGPD8, RGS1, RGS10, RGS12, RGS14, RGS16, RGS2, RGS20, RGS3, RGS5, RGS6, RGS9, RHBDD1, RHBDD3, RHBDF1, RHBDF2, RHBDL3, RHCE, RHEB, RHEBL1, RHEX, RHOA,
RHOB, RHOC, RHOF, RHOG, RHOH, RHOQ, RHOT1, RHOT2, RHPN1, RIBC1, RIBC2, RIC1, RIC3, RIC8A, RIC8B, RICTOR, RIDA, RIF1, RIGI, RILP, RILPL2, RIMBP2, RIMKLB, RIMOC1, RIMS2,
RIMS3, RIN1, RIN2, RIN3, RING1, RINL, RINT1, RIOK1, RIOK2, RIOK3, RIOX1, RIOX2, RIPK1, RIPK2, RIPK4, RIPOR1, RIPOR2, RIPPLY1, RIT1, RITA1, RLBP1, RLF, RLIG1, RLIM, RMC1,
RMDN1, RMDN3, RMI1, RMI2, RMND1, RMND5A, RMND5B, RMP64, RNASE11, RNASE4, RNASE6, RNASEH1, RNASEH2A, RNASEH2B, RNASEH2C, RNASEK, RNASEK-C17orf49, RNASET2, RND1, RND2, RND3, RNF10, RNF103, RNF11, RNF111,
RNF113A, RNF114, RNF115, RNF121, RNF122, RNF123, RNF125, RNF126, RNF13, RNF135, RNF138, RNF139, RNF14, RNF141, RNF144A, RNF144B, RNF145, RNF146, RNF149, RNF151, RNF152, RNF166, RNF167, RNF168, RNF169,
RNF180, RNF181, RNF185, RNF187, RNF19A, RNF19B, RNF2, RNF20, RNF207, RNF208, RNF213, RNF214, RNF215, RNF216, RNF217, RNF220, RNF222, RNF24, RNF25, RNF26, RNF31, RNF34, RNF38, RNF4, RNF41,
RNF43, RNF44, RNF5, RNF6, RNF7, RNF8, RNFT1, RNFT2, RNGTT, RNH1, RNMT, RNPC3, RNPEPL1, RNPS1, RO60, ROBO1, ROBO3, ROCK1, ROGDI, ROM1, ROMO1, ROR1, RORA, RORB, RORC,
RP2, RP9, RPA1, RPA2, RPA3, RPAIN, RPAP1, RPAP2, RPAP3, RPE, RPEL1, RPF1, RPF2, RPGR, RPGRIP1, RPGRIP1L, RPH3AL, RPIA, RPL10, RPL10A, RPL11, RPL12, RPL13, RPL13A, RPL14,
RPL15, RPL17, RPL17-C18orf32, RPL18, RPL18A, RPL19, RPL21, RPL22, RPL22L1, RPL23, RPL23A, RPL24, RPL26, RPL26L1, RPL27, RPL27A, RPL29, RPL3, RPL31, RPL32, RPL34, RPL35, RPL35A, RPL36, RPL36A,
RPL36A-HNRNPH2, RPL36AL, RPL37, RPL37A, RPL38, RPL39, RPL39L, RPL3L, RPL4, RPL41, RPL5, RPL6, RPL7A, RPL7L1, RPL8, RPL9, RPLP0, RPLP1, RPLP2, RPN1, RPN2, RPP14, RPP21, RPP25L, RPP30,
RPP38, RPRD1A, RPRD1B, RPS10, RPS10-NUDT3, RPS11, RPS12, RPS13, RPS14, RPS15, RPS15A, RPS16, RPS17, RPS18, RPS19, RPS19BP1, RPS2, RPS20, RPS21, RPS23, RPS24, RPS25, RPS26, RPS27, RPS27A,
RPS27L, RPS28, RPS29, RPS3, RPS3A, RPS4X, RPS5, RPS6, RPS6KA1, RPS6KA2, RPS6KA3, RPS6KA5, RPS6KB1, RPS6KB2, RPS6KC1, RPS7, RPS8, RPS9, RPSA, RPTOR, RPUSD2, RPUSD3, RRAD, RRAGA, RRAGB,
RRAGC, RRAS, RRAS2, RRBP1, RREB1, RRM1, RRM2, RRM2B, RRN3, RRP1, RRP12, RRP15, RRP1B, RRP36, RRP7A, RRP8, RRP9, RRS1, RSAD1, RSAD2, RSBN1, RSBN1L, RSF1, RSL1D1, RSL24D1,
RSPH14, RSPH3, RSPH6A, RSPO2, RSPO3, RSRC1, RSRC2, RSRP1, RSU1, RTCA, RTCB, RTEL1, RTEL1-TNFRSF6B, RTF1, RTF2, RTKN, RTL10, RTL3, RTL6, RTL8A, RTL9, RTN1, RTN2, RTN3, RTN4,
RTN4IP1, RTN4R, RTN4RL2, RTP4, RTP5, RTRAF, RTTN, RUBCN, RUBCNL, RUFY1, RUFY3, RUFY4, RUMY1, RUMY2, RUNDC1, RUNDC3A, RUNDC3B, RUNX1, RUNX2, RUNX3, RUSC1, RUSF1, RUVBL1, RUVBL2, RWDD1,
RWDD2A, RWDD2B, RWDD3, RWDD4, RXFP3, RXRB, RXYLT1, RYBP, RYK, RYR2, RYR3, S100A11, S100A2, S100A4, S100A5, S100A6, S100A9, S100B, S100PBP, S100Z, S1PR1, S1PR2, S1PR3, S1PR4, S1PR5,
SAA2, SAA2-SAA4, SAAL1, SAC3D1, SACK1D, SACK1G, SACM1L, SACS, SAE1, SAFB, SAFB2, SAMD10, SAMD11, SAMD12, SAMD14, SAMD15, SAMD3, SAMD4B, SAMD8, SAMD9, SAMD9L, SAMM50, SAMSN1, SAMTOR, SANBR,
SAP18, SAP30, SAP30BP, SAP30L, SAPCD2, SAR1A, SAR1B, SARAF, SARM1, SARNP, SARS2, SART1, SART3, SASH3, SASS6, SAT1, SAT2, SATB1, SATB2, SATL1, SAV1, SAXO1, SAXO2, SAXO5, SAXO6,
SBDS, SBF1, SBK1, SBNO1, SBNO2, SC5D, SCAF1, SCAF11, SCAF4, SCAF8, SCAI, SCAMP1, SCAMP2, SCAMP3, SCAMP4, SCAMP5, SCAND1, SCAND3, SCAP, SCAPER, SCARB1, SCARB2, SCARF1, SCD, SCD5,
SCFD1, SCFD2, SCG2, SCG3, SCGB2B2, SCGN, SCIMP, SCLT1, SCLY, SCMH1, SCML1, SCML4, SCN1A, SCN2A, SCN3A, SCN3B, SCN4B, SCN8A, SCN9A, SCNM1, SCNN1A, SCNN1G, SCO1, SCO2, SCP2,
SCRG1, SCRIB, SCRN1, SCRN2, SCRN3, SCRT1, SCRT2, SCT, SCUBE1, SCUBE2, SCYGR10, SCYL1, SCYL2, SCYL3, SDAD1, SDC4, SDCBP, SDCBP2, SDCCAG8, SDE2, SDF2, SDF2L1, SDF4, SDHAF1, SDHAF2,
SDHAF3, SDHB, SDHC, SDHD, SDK1, SDK2, SDR39U1, SDR42E1, SDS, SDSL, SEC11A, SEC11C, SEC13, SEC14L1, SEC16A, SEC22A, SEC22B, SEC22C, SEC23A, SEC23B, SEC23IP, SEC24A, SEC24B, SEC24C, SEC31A,
SEC31B, SEC61A1, SEC61A2, SEC61B, SEC61G, SEC62, SEC63, SECISBP2, SECISBP2L, SEH1L, SEL1L, SELENOF, SELENOH, SELENOI, SELENOK, SELENOM, SELENON, SELENOO, SELENOP, SELENOT, SELENOW, SELL, SELPLG, SEM1, SEMA3B,
SEMA4A, SEMA4B, SEMA4C, SEMA4D, SEMA4F, SEMA5B, SEMA6A, SEMA6C, SEMA7A, SENP1, SENP2, SENP3, SENP3-EIF4A1, SENP5, SENP6, SENP7, SENP8, SEPHS1, SEPHS2, SEPSECS, SEPTIN1, SEPTIN10, SEPTIN11, SEPTIN2, SEPTIN5,
SEPTIN6, SEPTIN7, SEPTIN8, SEPTIN9, SERAC1, SERBP1, SERF2, SERGEF, SERHL2, SERINC1, SERINC3, SERINC4, SERINC5, SERP1, SERPINA1, SERPINB1, SERPINB10, SERPINB6, SERPINB8, SERPINB9, SERPINE1, SERPINE2, SERPINH1, SERPINI1, SERTAD1,
SERTAD2, SERTAD3, SESN1, SESN2, SESN3, SESTD1, SET, SETBP1, SETD1A, SETD1B, SETD2, SETD3, SETD5, SETD9, SETDB1, SETDB2, SETMAR, SETX, SEZ6, SEZ6L2, SF1, SF3A1, SF3A2, SF3A3, SF3B1,
SF3B2, SF3B3, SF3B4, SF3B5, SF3B6, SFI1, SFMBT1, SFPQ, SFR1, SFRP4, SFSWAP, SFT2D1, SFT2D2, SFT2D3, SFTA2, SFTA3, SFTPB, SFXN1, SFXN2, SFXN3, SFXN4, SFXN5, SGCA, SGF29, SGK1,
SGK3, SGMS1, SGO1, SGO2, SGPL1, SGPP1, SGPP2, SGSH, SGSM1, SGSM2, SGSM3, SGTA, SH2B1, SH2B2, SH2B3, SH2D1A, SH2D2A, SH2D3A, SH2D3C, SH2D4B, SH2D5, SH2D6, SH2D7, SH3BGRL, SH3BGRL3,
SH3BP1, SH3BP2, SH3BP5, SH3BP5L, SH3GL1, SH3GLB1, SH3GLB2, SH3KBP1, SH3PXD2A, SH3RF1, SH3RF2, SH3TC1, SHANK2, SHARPIN, SHB, SHBG, SHC1, SHC4, SHCBP1, SHF, SHISA5, SHISA8, SHISA9, SHISAL2A, SHKBP1,
SHLD1, SHLD2, SHLD3, SHOC1, SHOC2, SHPRH, SHQ1, SIAE, SIAH1, SIAH2, SIDT1, SIDT2, SIGIRR, SIGLEC10, SIGLEC15, SIGLEC6, SIGLEC9, SIGLECL1, SIGMAR1, SIK2, SIK3, SIKE1, SIL1, SIMC1, SIN3A,
SIN3B, SINHCAF, SIPA1, SIPA1L1, SIPA1L3, SIRAL2, SIRPB1, SIRPG, SIRT1, SIRT2, SIRT3, SIRT4, SIRT6, SIT1, SIX1, SIX5, SKA1, SKA2, SKA3, SKAP1, SKAP2, SKI, SKIC2, SKIC3, SKIC8,
SKIDA1, SKIL, SKP1, SKP2, SLA, SLA2, SLAIN1, SLAIN2, SLAMF1, SLAMF6, SLAMF7, SLAMF8, SLBP, SLC10A2, SLC10A3, SLC10A7, SLC11A1, SLC12A1, SLC12A2, SLC12A4, SLC12A6, SLC12A7, SLC12A8, SLC12A9, SLC13A3,
SLC14A1, SLC14A2, SLC15A3, SLC15A4, SLC16A1, SLC16A11, SLC16A13, SLC16A14, SLC16A3, SLC16A6, SLC16A7, SLC17A3, SLC17A5, SLC17A7, SLC18B1, SLC19A1, SLC1A4, SLC1A5, SLC20A1, SLC20A2, SLC22A11, SLC22A17, SLC22A23, SLC22A4, SLC22A5,
SLC23A1, SLC23A2, SLC24A1, SLC25A10, SLC25A11, SLC25A12, SLC25A15, SLC25A16, SLC25A17, SLC25A19, SLC25A20, SLC25A22, SLC25A23, SLC25A24, SLC25A25, SLC25A26, SLC25A27, SLC25A28, SLC25A29, SLC25A3, SLC25A30, SLC25A32, SLC25A33, SLC25A36, SLC25A37,
SLC25A38, SLC25A39, SLC25A4, SLC25A40, SLC25A42, SLC25A43, SLC25A44, SLC25A45, SLC25A46, SLC25A5, SLC25A51, SLC25A53, SLC25A6, SLC26A11, SLC26A2, SLC26A4, SLC26A6, SLC27A2, SLC27A3, SLC27A4, SLC27A5, SLC29A1, SLC29A2, SLC29A3, SLC2A1,
SLC2A13, SLC2A2, SLC2A3, SLC2A4, SLC2A5, SLC2A8, SLC2A9, SLC30A1, SLC30A5, SLC30A6, SLC30A7, SLC30A9, SLC31A1, SLC31A2, SLC33A1, SLC33A2, SLC34A1, SLC35A1, SLC35A2, SLC35A3, SLC35A4, SLC35A5, SLC35B1, SLC35B2, SLC35B3
